# Macrophage, Nasopharynx, Nasopharyngeal Cancer

Organism: Homo sapiens
Source: CellMarker 2.0
Tissue: Nasopharynx
Condition: Nasopharyngeal Cancer

Marker genes (47):
- ACP5 (acid phosphatase 5, tartrate resistant): experiment (PMID 32686767)
- ADAMDEC1 (ADAM like decysin 1): experiment (PMID 32686767)
- APOC1 (apolipoprotein C1): experiment (PMID 32686767)
- APOE (apolipoprotein E): experiment (PMID 32686767)
- ASAH1 (N-acylsphingosine amidohydrolase 1): experiment (PMID 32686767)
- C1QA (complement C1q A chain): experiment (PMID 32686767)
- C1QB (complement C1q B chain): experiment (PMID 32686767)
- C1QC (complement C1q C chain): experiment (PMID 32686767)
- CCL3 (C-C motif chemokine ligand 3): experiment (PMID 32686767)
- CCL4 (C-C motif chemokine ligand 4): experiment (PMID 32686767)
- CCL8 (C-C motif chemokine ligand 8): experiment (PMID 32686767)
- CD14 (CD14 molecule): experiment (PMID 32686767)
- CD163 (CD163 molecule): experiment (PMID 32686767)
- CD68 (CD68 molecule): experiment (PMID 32686767)
- CD81 (CD81 molecule): experiment (PMID 32686767)
- CREG1 (cellular repressor of E1A stimulated genes 1): experiment (PMID 32686767)
- CTSB (cathepsin B): experiment (PMID 32686767)
- CTSC (cathepsin C): experiment (PMID 32686767)
- CTSD (cathepsin D): experiment (PMID 32686767)
- CTSL (cathepsin L): experiment (PMID 32686767)
- CTSS (cathepsin S): experiment (PMID 32686767)
- CXCL9 (C-X-C motif chemokine ligand 9): experiment (PMID 32686767)
- FCER1G (Fc epsilon receptor Ig): experiment (PMID 32686767)
- FCGR3A (Fc gamma receptor IIIa): experiment (PMID 32686767)
- FTL (ferritin light chain): experiment (PMID 32686767)
- GLUL (glutamate-ammonia ligase): experiment (PMID 32686767)
- GPNMB (glycoprotein nmb): experiment (PMID 32686767)
- HES1 (hes family bHLH transcription factor 1): experiment (PMID 32686767)
- IFI27 (interferon alpha inducible protein 27): experiment (PMID 32686767)
- IFI6 (interferon alpha inducible protein 6): experiment (PMID 32686767)
- IFIT1 (interferon induced protein with tetratricopeptide repeats 1): experiment (PMID 32686767)
- LGALS3 (galectin 3): experiment (PMID 32686767)
- LGMN (legumain): experiment (PMID 32686767)
- MAFB (MAF bZIP transcription factor B): experiment (PMID 32686767)
- MARCKS (myristoylated alanine rich protein kinase C substrate): experiment (PMID 32686767)
- MMP9 (matrix metallopeptidase 9): experiment (PMID 32686767)
- MS4A4A (membrane spanning 4-domains A4A): experiment (PMID 32686767)
- MS4A7 (membrane spanning 4-domains A7): experiment (PMID 32686767)
- NUPR1 (nuclear protein 1, transcriptional regulator): experiment (PMID 32686767)
- PLA2G7 (phospholipase A2 group VII): experiment (PMID 32686767)
- PLD3 (phospholipase D family member 3): experiment (PMID 32686767)
- PRDX1 (peroxiredoxin 1): experiment (PMID 32686767)
- PSAP (prosaposin): experiment (PMID 32686767)
- RNASE1 (ribonuclease A family member 1, pancreatic): experiment (PMID 32686767)
- SLC40A1 (solute carrier family 40 member 1): experiment (PMID 32686767)
- SPP1 (secreted phosphoprotein 1): experiment (PMID 32686767)
- TREM2 (triggering receptor expressed on myeloid cells 2): experiment (PMID 32686767)

Cell Ontology: CL:0000235
Papers: Single-cell transcriptomics reveals regulators underlying immune cell diversity and immune subtypes associated with prognosis in nasopharyngeal carcinoma. Cell research 2020 (PMID 32686767)
